decreased cell population growth on alanine nitrogen source
Schizosaccharomyces pombe, PomBase single-locus phenotype annotations

A vegetative cell population phenotype in which cell growth is decreased relative to normal in a medium containing alanine as the nitrogen source.

Identifier: FYPO:0008021
Synonyms: decreased vegetative cell growth on alanine nitrogen source; reduced cell population growth on alanine nitrogen source
Parent terms: is a decreased vegetative cell population growth

Genes whose perturbation gives this phenotype (1):
- idh2 (isocitrate dehydrogenase (NAD(+)) Idh2): glu2- (unknown, Not assayed or wild type, cell growth assay) PMID:7903653
